Organism: Dictyostelium discoideum
Source: Gene Ontology annotations
Aspect: molecular function
Evidence codes: IBA biological aspect of ancestor; IEA electronic annotation

Genes annotated directly: enables, IEA; IBA (4):
- DDB_G0285545 (hypothetical protein)
- DDB_G0270186 (hypothetical protein)
- DDB_G0287959 (hypothetical protein)
- p80 (endosomal membrane protein)

Further genes annotated to more specific terms (4):
- atp7a (P-type ATPase)
- DDB_G0269590 (P-type ATPase)
- DDB_G0273235 (P-type ATPase)
- DDB_G0273675 (P-type ATPase)

GO term: copper ion transmembrane transporter activity
Enables the transfer of copper (Cu) ions from one side of a membrane to the other.
Identifier: GO:0005375
Parent terms: is a transition metal ion transmembrane transporter activity
Child terms with annotated genes: P-type monovalent copper transporter activity (4)
